Organism: Mus musculus
Source: CellMarker 2.0
Tissue: Thymus
Condition: normal

Marker genes (1):
- Prf1 (perforin 1 (pore forming protein)): experiment (PMID 33397934)

Cell type: Cytotoxic T cell, Thymus
Cell Ontology: CL:0000910
Papers: The order and logic of CD4 versus CD8 lineage choice and differentiation in mouse thymus. Nature communications 2021 (PMID 33397934)
